Organism: Mus musculus
Source: TFLink, small- and large-scale evidence

Targets (1):
Cd3d

Transcription factor: Efnb2 (ephrin B2)
